WP193 Signaling of Hepatocyte Growth Factor Receptor
Mus musculus, miEAA, miRWalk Pathways mature

microRNAs (37):
mmu-miR-324-3p, mmu-miR-7b-5p, mmu-miR-106b-5p, mmu-miR-758-3p, mmu-miR-362-5p, mmu-miR-124-3p, mmu-miR-106a-5p, mmu-miR-9-5p, mmu-miR-15a-5p, mmu-miR-26a-5p, mmu-miR-16-5p, mmu-miR-136-5p, mmu-miR-1a-3p, mmu-miR-216a-5p, mmu-miR-122-5p, mmu-miR-181a-5p, mmu-miR-143-3p, mmu-miR-340-5p, mmu-miR-20a-5p, mmu-let-7b-5p, mmu-miR-17-5p, mmu-miR-449a-5p, mmu-miR-93-5p, mmu-miR-425-5p, mmu-miR-214-3p,
mmu-miR-19b-3p, mmu-miR-217-5p, mmu-miR-297a-5p, mmu-miR-149-5p, mmu-miR-223-3p, mmu-miR-18a-5p, mmu-miR-486a-5p, mmu-miR-541-5p, mmu-miR-205-5p, mmu-miR-34b-5p, mmu-miR-21a-5p, mmu-miR-155-5p
